Organism: Mus musculus
Source: Mouse Genome Informatics, Mammalian Phenotype annotations of single-gene genotypes
Further genes annotated only to more specific terms: 319

Genes whose perturbation gives this phenotype (26):
- Adcy10 (adenylate cyclase 10): Adcy10<tm1Lex>/Adcy10<tm1Lex>
- Abhd5 (abhydrolase domain containing 5): Abhd5<tm1.1Rze>/Abhd5<tm1.1Rze> PMID:20023287; Abhd5<tm1Murm>/Abhd5<tm1Murm> PMID:28248300
- Pde3b (phosphodiesterase 3B, cGMP-inhibited): Pde3b<tm1Yhc>/Pde3b<tm1Yhc> PMID:17143332
- C3 (complement component 3): C3<tm1Hrc>/C3<tm1Hrc> PMID:10593909; C3<tm1Hrc>/C3<tm1Hrc> PMID:14615480
- Tm6sf2 (transmembrane 6 superfamily member 2): Tm6sf2<tm1a(KOMP)Wtsi>/Tm6sf2<tm1a(KOMP)Wtsi> PMID:27013658
- Eci1 (enoyl-Coenzyme A delta isomerase 1): Eci1<tm1Wst>/Eci1<tm1Wst> PMID:11916962
- Lpin1 (lipin 1): Lpin1<fld>/Lpin1<fld> PMID:2050689
- Lipe (lipase E, hormone sensitive type): Lipe<tm1Ishi>/Lipe<tm1Ishi> PMID:10639158; Lipe<tm1Rze>/Lipe<tm1Rze> PMID:11717312
- Fabp3 (fatty acid binding protein 3, muscle and heart): Fabp3<Gt(XE705)Byg>/Fabp3<Gt(XE705)Byg> PMID:21044951
- Nmu (neuromedin U): Nmu<tm1Mko>/Nmu<tm1Mko> PMID:15448684
- Apoe (apolipoprotein E): Apoe<tm1Bres>/Apoe<tm1Bres> PMID:1423598
- Xdh (xanthine dehydrogenase): Xdh<tm1Fink>/Xdh<tm1Fink> PMID:19667249
- Bhmt (betaine-homocysteine methyltransferase): Bhmt<tm1.2Zei>/Bhmt<tm1.2Zei> PMID:21878621
- Cav1 (caveolin 1, caveolae protein): Cav1<tm1Mls>/Cav1<tm1Mls> PMID:22326219
- Gk5 (glycerol kinase 5): Gk5<m1Btlr>/Gk5<m1Btlr> PMID:28607088
- Pnpla2 (patatin-like phospholipase domain containing 2): Pnpla2<tm1Rze>/Pnpla2<tm1Rze> PMID:16675698; Pnpla2<tm1Rze>/Pnpla2<tm1Rze> PMID:20023287
- Lpl (lipoprotein lipase): Lpl<tm1Bres>/Lpl<+> PMID:18344982
- Aida (axin interactor, dorsalization associated): Aida<tm1.1Scli>/Aida<tm1.1Scli> PMID:29617643
- Nqo1 (NAD(P)H dehydrogenase, quinone 1): Nqo1<tm1Akj>/Nqo1<tm1Akj> PMID:11309386
- Galnt2 (polypeptide N-acetylgalactosaminyltransferase 2): Galnt2<tm1.2Mrl>/Galnt2<tm1.2Mrl> PMID:27508872
- Lmna (lamin A): Lmna<tm1Gbon>/Lmna<tm1Gbon> PMID:15548545
- Galr3 (galanin receptor 3): Galr3<tm1Lex>/Galr3<tm1Lex>
- Esrra (estrogen related receptor, alpha): Esrra<tm1Vgi>/Esrra<tm1Vgi> PMID:17229846
- Abcg1 (ATP binding cassette subfamily G member 1): Abcg1<tm1Dgen>/Abcg1<tm1Dgen> PMID:16054053
- Ddhd2 (DDHD domain containing 2): Ddhd2<tm1Crv>/Ddhd2<tm1Crv> PMID:25267624
- Pnpla1 (patatin-like phospholipase domain containing 1): Pnpla1<tm1Murm>/Pnpla1<tm1Murm> PMID:28248300

Phenotype: increased triglyceride level
greater concentration of naturally occurring esters of three fatty acids and glycerol; triglycerides are widespread in adipose tissue, commonly circulate in the blood in the form of lipoproteins, and are involved in the process of bidirectional transference of adipose fat and blood glucose with the liver
Identifier: MP:0005317
Synonyms: elevated triglyceride level
Parent terms: is a abnormal triglyceride level; is a increased lipid level
Child terms with annotated genes: increased circulating triglyceride level (266); increased liver triglyceride level (105); increased skeletal muscle triglyceride level (8); increased cardiac muscle triglyceride level (2)
